benzoate-CoA ligase activity
Bos taurus, Gene Ontology annotations

Catalysis of the reaction: ATP + benzoate + CoA = AMP + benzoyl-CoA + diphosphate.

Identifier: GO:0018858
Parent terms: is a CoA-ligase activity
Aspect: molecular function
Evidence codes: IDA direct assay; IEA electronic annotation; ISS sequence or structural similarity

Genes annotated directly (1):
- ACSM1 (acyl-CoA synthetase medium chain family member 1): enables, IDA PMID:10561077; IEA; ISS
